Organism: Homo sapiens
Source: miEAA, GO Annotations indirect mature

microRNAs (91):
hsa-miR-527 hsa-miR-4793-5p hsa-miR-548f-5p hsa-miR-6731-5p hsa-miR-135b-5p hsa-miR-423-5p hsa-miR-4668-3p hsa-miR-3184-5p hsa-miR-548aw hsa-miR-889-5p hsa-miR-7106-3p hsa-miR-6781-5p hsa-miR-4657 hsa-miR-520g-3p hsa-miR-92a-2-5p hsa-miR-4786-5p hsa-miR-1914-3p hsa-miR-8063 hsa-miR-455-5p hsa-miR-552-3p hsa-miR-378a-5p hsa-miR-1468-3p hsa-miR-6741-5p hsa-miR-3141 hsa-miR-3677-5p
hsa-miR-574-5p hsa-miR-769-5p hsa-miR-134-3p hsa-miR-299-3p hsa-miR-135a-5p hsa-miR-4645-5p hsa-miR-4673 hsa-miR-548au-3p hsa-miR-518a-5p hsa-miR-1915-5p hsa-miR-874-3p hsa-miR-4312 hsa-miR-19a-3p hsa-miR-3659 hsa-miR-5194 hsa-miR-6742-5p hsa-miR-4491 hsa-miR-8074 hsa-miR-3157-3p hsa-miR-6746-5p hsa-miR-4743-5p hsa-miR-5693 hsa-miR-4772-3p hsa-miR-4796-3p hsa-miR-449a
hsa-miR-3960 hsa-miR-185-5p hsa-miR-3163 hsa-miR-6503-5p hsa-miR-2467-5p hsa-miR-520h hsa-miR-548x-5p hsa-miR-19b-3p hsa-miR-548s hsa-miR-3926 hsa-miR-128-2-5p hsa-miR-140-3p hsa-miR-4658 hsa-miR-2276-3p hsa-miR-6734-5p hsa-miR-548g-5p hsa-miR-548q hsa-miR-4527 hsa-miR-128-1-5p hsa-miR-34a-5p hsa-miR-615-5p hsa-miR-891a-3p hsa-miR-548aj-5p hsa-miR-567 hsa-miR-4467
hsa-miR-7114-5p hsa-miR-8085 hsa-miR-3688-5p hsa-miR-6886-3p hsa-miR-34c-5p hsa-miR-223-5p hsa-miR-297 hsa-miR-4469 hsa-miR-8072 hsa-miR-7704 hsa-miR-449b-5p hsa-miR-125a-3p hsa-miR-6790-5p hsa-miR-938 hsa-miR-3195 hsa-miR-6738-5p

microRNA set: regulation of long-term synaptic depression (GO:1900452)
